Disease: Postoperative pneumonia
Species: Homo sapiens
Database: DisGeNET, all sources
UMLS: C1279386
Class: Disease or Syndrome

Score below 0.1, mostly text-mined (11):
ALB, CRP, BCHE, HMGB1, IL6, IL10, SERPINE2, PRDX2, RBM8A, ACE2, COPD
